Liver injury
Homo sapiens, miEAA, MNDR precursor

microRNAs (3):
- hsa-mir-29a
- hsa-mir-192
- hsa-mir-122
